Disease: Cluttering
Species: Homo sapiens
Database: DisGeNET, all sources
UMLS: C0009090
Class: Sign or Symptom

Score 0.3 or more (3):
- GRIN2A (glutamate ionotropic receptor NMDA type subunit 2A)
- TTPA (alpha tocopherol transfer protein)
- MFSD2A (MFSD2 lysolipid transporter A, lysophospholipid)

Score below 0.1, mostly text-mined (5):
- INPP5D (inositol polyphosphate-5-phosphatase D)
- SARDH (sarcosine dehydrogenase)
- SRL (sarcalumenin)
- NR1I2 (nuclear receptor subfamily 1 group I member 2)
- SIRPA (signal regulatory protein alpha)
